multifocal
Homo sapiens, Harmonizome dataset GeneRIF Biological Term Annotations

Set type: biological term
Association: gene-biological term associations from literature-supported statements describing functions of genes
Measurement: association by literature curation

Genes (43):
- RP1L1 (RP1 like 1)
- IL1B (interleukin 1 beta)
- BANK1 (B cell scaffold protein with ankyrin repeats 1)
- FCGR2B (Fc gamma receptor IIb)
- TSC1 (TSC complex subunit 1)
- FCGRT (Fc gamma receptor and transporter)
- KCNQ2 (potassium voltage-gated channel subfamily Q member 2)
- SCN5A (sodium voltage-gated channel alpha subunit 5)
- CD1A (CD1a molecule)
- SLC2A1 (solute carrier family 2 member 1)
- BRAF (B-Raf proto-oncogene, serine/threonine kinase)
- PRPH2 (peripherin 2)
- BLK (BLK proto-oncogene, Src family tyrosine kinase)
- MTHFR (methylenetetrahydrofolate reductase)
- RASA1 (RAS p21 protein activator 1)
- TNF (tumor necrosis factor)
- PTPN22 (protein tyrosine phosphatase non-receptor type 22)
- CCR5 (C-C motif chemokine receptor 5)
- BEST1 (bestrophin 1)
- MUC1 (mucin 1, cell surface associated)
- ERG (ETS transcription factor ERG)
- SMN2 (survival of motor neuron 2, centromeric)
- HIF1A (hypoxia inducible factor 1 subunit alpha)
- PDCD1 (programmed cell death 1)
- PLA2G4A (phospholipase A2 group IVA)
- CNTN2 (contactin 2)
- SELL (selectin L)
- CCR2 (C-C motif chemokine receptor 2)
- SDHB (succinate dehydrogenase complex iron sulfur subunit B)
- FLCN (folliculin)
- CRB1 (crumbs cell polarity complex component 1)
- MECP2 (methyl-CpG binding protein 2)
- SCN1A (sodium voltage-gated channel alpha subunit 1)
- IL10 (interleukin 10)
- STAT1 (signal transducer and activator of transcription 1)
- PTEN (phosphatase and tensin homolog)
- CEBPB (CCAAT enhancer binding protein beta)
- EGFR (epidermal growth factor receptor)
- TMPRSS2 (transmembrane serine protease 2)
- HRAS (HRas proto-oncogene, GTPase)
- NOS3 (nitric oxide synthase 3)
- CD1E (CD1e molecule)
- CFH (complement factor H)
